# normal protein localization to Golgi membrane

Organism: Schizosaccharomyces pombe
Source: PomBase single-locus phenotype annotations

A cell phenotype observed in the vegetative growth phase of the life cycle in which the localization of a protein to the membrane of any part of the Golgi apparatus is normal (i.e. indistinguishable from wild type).

Genes whose perturbation gives this phenotype (2):
- apm1 (AP-1 complex subunit mu): apm1delta (deletion, microscopy) PMID:31341193
- gms1 (Golgi UDP-galactose transmembrane transporter Gms1): gms1delta2 (partial_amino_acid_deletion, Not assayed or wild type, microscopy) PMID:11378902; gms1-1 (amino_acid_mutation, Not assayed or wild type, microscopy) PMID:11378902; gms1-A258E (amino_acid_mutation, Not assayed or wild type, microscopy) PMID:11378902; 1 more

Identifier: FYPO:0003658
Synonyms: normal protein localisation to Golgi membrane; normal protein localization to Golgi membrane during vegetative growth
Parent terms: is a normal protein localization during vegetative growth
